# hsa-miR-1301-3p

Organism: Homo sapiens
Source: ENCORI (starBase), predicted sites supported by Argonaute CLIP-seq

Targets (1619):
AAR2, AARS1, ABCA5, ABCF2, ABCG1, ABHD12, ABI2, ABL2, AC005520.1, AC006064.6, AC007192.1, AC009133.6, AC011511.4, AC012184.2, AC018809.3, AC025283.2, AC068547.1, AC068946.2, AC073508.2, AC139530.2, ACER3, ACIN1, ACSL1, ACSL3, ACSL4,
ACTG1, ACTMAP, ACTR1A, ACTR2, ACVR1, ACVR2B, ADAM10, ADAMTS19, ADAP1, ADAR, ADARB2, ADCY9, ADD1, ADGRE5, ADGRL2, ADNP, AFAP1, AFF1, AGAP3, AGFG1, AGFG2, AGK, AGO1, AGO2, AGPAT3,
AGPAT5, AGRN, AGT, AGTPBP1, AHCY, AHRR, AICDA, AIP, AIRIM, AKAP6, AKT1, AKT2, AL031708.1, AL033529.1, AL121758.1, AL139300.1, AL139353.1, ALB, ALDH1A2, ALDH3A2, ALDH3B2, ALDH5A1, ALG1, ALPK3, ANAPC11,
ANKFY1, ANKH, ANKIB1, ANKRD10, ANKRD52, ANKRD54, ANKS1A, ANP32E, ANXA5, AP002990.1, AP1M1, AP1S1, AP1S2, AP3M1, APH1A, API5, APLN, APOD, APOLD1, APOOL, APPBP2, APPL1, ARCN1, AREL1, ARF6,
ARFGEF2, ARFRP1, ARHGAP17, ARHGAP35, ARHGAP5, ARHGEF12, ARHGEF7, ARID1A, ARID3B, ARID4A, ARIH2, ARL10, ARL15, ARL4C, ARL5A, ARL8A, ARMC8, ARPC5L, ASAP2, ASB1, ASB6, ASCC3, ASF1B, ASIC1, ASPH,
ASPRV1, ASXL1, ATF7, ATG12, ATG9A, ATP11A, ATP13A3, ATP1B3, ATP2A2, ATP2B1, ATP5F1B, ATP5F1E, ATP6V0E1, ATP6V1B2, ATP6V1D, ATP9A, ATPAF1, ATXN1L, ATXN7, ATXN7L3, B3GAT3, BACH2, BAK1, BAZ1A, BAZ2A,
BAZ2B, BBC3, BCAM, BCAT2, BCKDK, BCL2L2, BCL9, BCR, BDNF, BET1L, BHLHE40, BICD2, BIRC5, BLOC1S5-TXNDC5, BLOC1S6, BLTP2, BLTP3A, BROX, BSDC1, BTBD1, BTRC, BUB3, C19orf12, C19orf53, C1orf174,
C2CD5, C2orf68, C2orf69, C6orf120, C6orf62, C6orf89, CA12, CABLES1, CABLES2, CACNA2D1, CACUL1, CALHM2, CALM3, CALY, CAMK2G, CAMSAP1, CAMTA2, CAPN1, CAPRIN1, CAPZB, CARM1, CASP2, CASP3, CAVIN1, CBL,
CBLN2, CBX2, CBX7, CCAR1, CCDC174, CCDC186, CCDC50, CCDC6, CCDC92, CCDC9B, CCND2, CCND3, CCNF, CCNJ, CCNY, CCNYL1, CD151, CD276, CD46, CD81, CD93, CDC23, CDC37L1, CDC42BPB, CDC42EP1,
CDC42EP3, CDC42SE1, CDC50B, CDCA4, CDCA7L, CDCP1, CDH1, CDH2, CDIP1, CDK10, CDK12, CDK13, CDK14, CDK17, CDK19, CDK2, CDK5R1, CDK5RAP3, CDK6, CDK8, CDKN1B, CDKN1C, CDKN2A, CDKN2B, CDON,
CDT1, CDV3, CEBPD, CELF2, CELSR1, CELSR2, CELSR3, CEMIP, CENPB, CENPM, CEP170B, CEP57, CEP72, CERS6, CGN, CHD1, CHD2, CHD3, CHIC1, CHKB-CPT1B, CHLSN, CHML, CHMP1A, CHMP3, CHST3,
CHTF8, CIAO2A, CIAPIN1, CIC, CISD2, CIT, CLASP2, CLCN3, CLCN4, CLDN1, CLIC5, CLIP1, CLN8, CLU, CMIP, CMTM4, CMYA5, CNN3, CNNM3, CNOT12, CNOT6, CNOT9, CNR1, CNTNAP1, COL12A1,
COL1A1, COL5A1, COL5A2, COL6A1, COL6A3, COLGALT1, COMMD8, COPS2, COPS7B, COPZ1, COTL1, COX20, CPA4, CPEB2, CPEB3, CPNE3, CPPED1, CPT1B, CPXM2, CRAMP1, CREB5, CREBRF, CREBZF, CRELD1, CRIM1,
CRKL, CRLF3, CSE1L, CSNK1G2, CSNK1G3, CSNK2A1, CSRP1, CSTF1, CTBS, CTCF, CTDSP1, CTDSP2, CTDSPL, CTNNA1, CTNND1, CTNND2, CTNS, CTTNBP2NL, CTXN1, CUL1, CUL4A, CXCL2, CYB561D1, CYB5B, CYB5R3,
CYB5R5, CYBRD1, CZIB, DAAM1, DAB2IP, DAG1, DAP, DAPK1, DBT, DCBLD2, DCLRE1B, DCP1A, DCP2, DCTN4, DCTN5, DDHD2, DDI2, DDX18, DDX19A, DDX47, DDX5, DDX54, DEF8, DEGS1, DENND4A,
DENR, DEPDC1B, DERPC, DGCR2, DGKD, DHCR24, DHCR7, DHDDS, DHX30, DHX33, DIAPH1, DICER1, DIP2B, DIP2C, DIRAS2, DKK1, DLG2, DLG5, DLX2, DNAJA2, DNAJA3, DNAJB11, DNAJB14, DNAJB6, DNAJC5,
DNAJC6, DPF2, DPH1, DPYSL2, DPYSL3, DRAM1, DSC3, DSN1, DST, DSTYK, DTX3L, DUS1L, DUSP14, DUSP16, DYNC1LI2, DYRK2, E2F3, EDA2R, EDEM1, EDIL3, EEF1G, EFCAB14, EFNB2, EFTUD2, EHD2,
EI24, EIF1AX, EIF4B, EIF4H, EIF5, ELF4, ELK4, ELL, ELMO1, ELOF1, ELP6, EMC1, EML3, EML4, EMP2, EMSY, EN2, ENC1, ENDOD1, ENPP2, ENSA, ENTREP3, EPAS1, EPB41L4B, EPDR1,
EPHA2, ERBB2, ERCC3, ERCC6, ERGIC1, ERLIN1, ERRFI1, ESM1, ESPL1, ESRP1, ESRP2, ESRRA, ETF1, ETV3, EVC2, EYA3, EZH2, EZR, FADS1, FADS2, FAF2, FAM114A1, FAM13A, FAM168B, FAM234A,
FAM3A, FAM53B, FAM89A, FAM91A1, FARP1, FBXO11, FBXO21, FBXO34, FBXW2, FCF1, FDX1, FDXR, FEM1B, FGF5, FGFR3, FGFRL1, FHIP2A, FKBP1A, FKBP5, FKBP9, FKRP, FKTN, FLOT2, FN1, FN3KRP,
FNBP1L, FOXC1, FOXJ3, FOXK1, FOXK2, FOXN3, FOXP1, FOXP2, FSTL1, FURIN, FUT8, FYCO1, FZD5, G3BP1, G3BP2, G6PD, GABARAPL1, GABRA4, GALNT7, GANAB, GARRE1, GATA2, GATAD1, GATAD2A, GCC2,
GDI2, GFOD1, GGA3, GID8, GIGYF1, GINS4, GIT2, GLG1, GLO1, GLOD4, GLS, GNAI3, GNAS, GNL3L, GNPNAT1, GNS, GOLGA1, GOLGA3, GOLGA8B, GOLGB1, GOLPH3, GORASP1, GOSR1, GPAM, GPCPD1,
GPD2, GPNMB, GPRC5A, GPRIN3, GRAMD1B, GRAMD4, GRB10, GRHL1, GRIN2A, GRK2, GRSF1, GSK3A, GSK3B, GSPT1, GSTA4, GTPBP10, GTPBP2, GUCY1B1, GXYLT1, H2AZ2, H2BC5, HABP4, HACD3, HAND1, HAUS5,
HBP1, HDAC10, HEATR1, HEATR5A, HEATR6, HEBP1, HECA, HELZ, HERC2, HIC2, HIF1AN, HIGD1A, HIPK3, HIRA, HLA-B, HLA-C, HMBOX1, HMBS, HMCES, HMGA1, HMGCS2, HNRNPA2B1, HNRNPA3, HNRNPU, HOPX,
HOXB9, HOXD13, HPCAL4, HPRT1, HS6ST1, HSDL1, HSPA12A, HSPA13, HSPA9, HSPB1, HTT, HUWE1, HYOU1, IBA57, ICE1, ICMT, IDE, IDH2, IDH3A, IFFO1, IFNAR2, IGF2BP1, IGF2R, IGFBP3, IGFBP6,
IGSF3, IKBKB, IKZF2, IL1RAP, IL2RB, IL6R, ILF3, ILRUN, IMPDH1, INA, INCENP, INTS2, IPO8, IPO9, IQCE, IQGAP1, IQSEC1, IQSEC2, IRAK1, IRF2, IRF2BP2, IRF4, IST1, ITGA5, ITGA6,
ITPRIP, ITPRIPL2, IVNS1ABP, JADE2, JAK1, JAM3, JMY, JPT2, JRK, JUP, KATNBL1, KCNB1, KCTD12, KCTD15, KCTD2, KDELR2, KDM5A, KDSR, KHK, KHNYN, KIAA0232, KIAA0319L, KIAA1549, KIF18B, KIF1A,
KIF23, KIF3A, KIF3B, KIF5A, KIRREL1, KLC1, KLF11, KLF4, KLF7, KLHL15, KLHL18, KLHL2, KLHL28, KLHL31, KMT2A, KMT2C, KMT2D, KPNA3, KPNA4, KPNA6, KRI1, L1CAM, LAMB3, LAMP1, LAMP2,
LAPTM4A, LAPTM5, LARGE1, LARP1, LARP4B, LASP1, LBR, LCOR, LDHA, LDLRAP1, LDOC1, LEPROTL1, LETM1, LGALS8, LIMA1, LIMCH1, LIMD2, LIN7C, LIPA, LMBR1, LMBRD2, LMNB1, LMNB2, LMTK2, LNPEP,
LNX2, LONP1, LONP2, LONRF1, LRIG2, LRIG3, LRR1, LRRC14, LRRC58, LSG1, LSM14B, LUC7L2, LYRM2, LYSMD2, LZTS2, M6PR, MACROD2, MAD2L2, MAF1, MAFG, MAFK, MAGI2, MAK16, MAML1, MAP1B,
MAP3K21, MAP3K3, MAP3K4, MAP3K5, MAP3K7, MAP4, MAP4K3, MAP4K4, MAPK14, MAPK1IP1L, MAPK6, MAPKAPK2, MAPKAPK3, MAPRE1, MARCHF3, MARCKSL1, MARS1, MAT2A, MBNL1, MBNL2, MBNL3, MBOAT1, MCAM, MCFD2, MCM2,
MCM4, MCM7, MECP2, MED13, MED15, MED20, MED24, MEF2D, MEPCE, MERTK, METTL14, METTL16, MFSD12, MGAT1, MGAT5, MGP, MIB1, MICALL1, MIDEAS, MIEF1, MIGA1, MINDY2, MINK1, MIS18A, MIS18BP1,
MKLN1, MLC1, MLEC, MLLT1, MLX, MLXIP, MMACHC, MME, MOCS2, MPDU1, MPDZ, MPHOSPH8, MPI, MPPED1, MRAS, MREG, MRPL19, MRPL42, MRPL58, MRPS10, MRPS16, MRPS2, MRPS25, MSANTD3, MSI2,
MSL2, MT1E, MTF1, MTF2, MTG1, MTMR4, MTPN, MTR, MTSS2, MTURN, MXD4, MYBBP1A, MYCN, MYH9, MYLK, MYO18A, MYO1G, NAA15, NAA40, NAA60, NACC1, NACC2, NAGA, NALCN, NANP,
NAV1, NAV2, NAXD, NBL1, NBN, NCBP3, NCS1, NDEL1, NDFIP1, NDFIP2, NDUFA10, NDUFS7, NECAP1, NECTIN2, NEDD4, NEDD4L, NEDD9, NEMF, NFAT5, NFATC2IP, NFIA, NFIB, NFIC, NFKBID, NFYC,
NHLRC3, NHSL3, NIBAN2, NID1, NIPSNAP2, NISCH, NMI, NOL4, NOLC1, NOP2, NOTCH1, NOTCH2, NOVA1, NOVA2, NPAS2, NPC1, NPEPPS, NPHP3, NPLOC4, NPPA, NPTX1, NPTXR, NR2C2, NR3C1, NR4A1,
NRARP, NRAS, NRBP1, NSD2, NSMF, NSUN2, NT5C2, NTSR1, NUDT8, NUMB, NUP188, NUP210, NUP50, OAS3, OAZ2, OCRL, OLR1, ONECUT2, ORMDL3, OTUD3, OTUD4, OTUD5, OTUD7B, OTULIN, OTX1,
OVCA2, P2RX4, P4HTM, PAG1, PAGR1, PAICS, PAIP1, PAK6, PALM2AKAP2, PANX2, PAQR3, PAQR9, PAWR, PCBP4, PCGF3, PCYOX1, PCYT1A, PDAP1, PDCD6-AHRR, PDE4D, PDIA3, PDIK1L, PDLIM1, PDPR, PDS5A,
PDS5B, PDSS2, PDXK, PDZD8, PEA15, PEAK1, PECAM1, PEG10, PELO, PER1, PER2, PEX26, PFN2, PGAM1, PGAM5, PGAP2, PGP, PGRMC1, PHACTR2, PHACTR4, PHF13, PHF19, PHF20, PHF20L1, PHF21A,
PHF5A, PHLPP2, PHYHIPL, PIGT, PIGY, PIK3R2, PIK3R3, PIKFYVE, PIM1, PIP5K1C, PISD, PKD1, PKDCC, PKIA, PLAGL2, PLEC, PLEKHA1, PLEKHF2, PLEKHO2, PLK1, PLSCR3, PLSCR4, PLXNA2, PLXNA4, PLXND1,
PMEPA1, PNPO, PODXL, POFUT1, POLA2, POLDIP2, POLK, POLR1A, POLR1E, POLR3H, POMP, POR, POU3F3, PPDPF, PPFIBP1, PPHLN1, PPIB, PPIF, PPIL2, PPIP5K2, PPM1L, PPME1, PPP1R13B, PPP1R15B, PPP1R16B,
PPP1R3D, PPP2R1B, PPP2R5A, PPP2R5C, PPP3CA, PPP3CB, PPP3R1, PPP4R1, PPP4R3B, PPP6C, PPP6R2, PPP6R3, PRAF2, PREB, PRELID3B, PRKACB, PRKCA, PRKCE, PRKCI, PRKD3, PRKDC, PRKX, PRLR, PRMT2IP, PRNP,
PROS1, PROX1, PRPF38B, PRPS2, PRR14L, PSMA3, PSMB5, PSMD2, PSMD3, PSMD6, PSMF1, PTAR1, PTCD3, PTER, PTGFRN, PTGR1, PTK2, PTPN1, PTPN21, PTPRD, PTTG1IP, PUDP, PURA, PURB, PVR,
PWWP3A, PXMP4, PYGO2, PYURF, QKI, QSOX1, QTRT1, R3HDM4, RAB10, RAB11FIP4, RAB11FIP5, RAB14, RAB1A, RAB1B, RAB22A, RAB35, RAB3GAP1, RAB40B, RAB8A, RAB8B, RABIF, RABL2B, RAC2, RAD21, RAD9A,
RADX, RAI14, RAN, RAPGEF2, RAPH1, RASSF5, RASSF8, RAVER1, RB1, RBBP5, RBBP6, RBFOX2, RBM15B, RBM24, RBM33, RBM47, RBMX, RCAN1, RCC1, RCC1L, RDH10, REEP4, RER1, RERE, REST,
RET, RETREG2, RFC5, RFX1, RFX7, RGS4, RHEB, RHOA, RHOBTB1, RHOBTB2, RHOF, RHOU, RIC8A, RICTOR, RIF1, RIMOC1, RIMS4, RNASET2, RNF114, RNF150, RNF152, RNF187, RNF19A, RNF216, RNF34,
RNF38, RNF40, RNF41, RNF44, ROGDI, RPL13, RPL22, RPL28, RPL37, RPRD1B, RPS24, RPS3, RPS6KA4, RPS6KB1, RPUSD1, RREB1, RRP1B, RSRC2, RTEL1, RTF2, RTL10, RTL6, RTL8A, RTL8C, RTN3,
RTTN, RUNX1, RUNX3, RXRA, S1PR3, SACK1D, SACM1L, SACS, SAMD10, SAMD9, SAPCD2, SASH1, SASH3, SASS6, SBF1, SBNO1, SC5D, SCAF1, SCAF11, SCAF8, SCAMP2, SCAMP5, SCARA3, SCN1A, SCRT2,
SDC2, SDCBP, SEC14L1, SEC16A, SEC24B, SEC61A1, SEC62, SECISBP2L, SELENOI, SELENON, SEMA3C, SEPTIN11, SEPTIN6, SEPTIN8, SEPTIN9, SERTAD2, SESN2, SETD5, SF1, SFMBT2, SFXN5, SGMS2, SH2B3, SH3BGRL2, SH3GLB2,
SH3PXD2B, SHANK2, SHE, SHISAL1, SIDT1, SIGMAR1, SIK1, SIK3, SIPA1L2, SIX4, SKI, SKIL, SLAIN2, SLC12A7, SLC15A4, SLC16A9, SLC17A7, SLC1A4, SLC23A2, SLC25A1, SLC25A10, SLC25A12, SLC27A1, SLC2A6, SLC30A1,
SLC35D1, SLC37A3, SLC37A4, SLC38A1, SLC39A10, SLC40A1, SLC41A1, SLC46A1, SLC4A3, SLC60A2, SLC68A1, SLC71A2, SLC75A1, SLC7A1, SLC7A2, SLC7A5, SLC7A6, SLITRK4, SLK, SMAD2, SMAD5, SMARCD3, SMARCE1, SMC1A, SMC5,
SMCHD1, SMCR8, SMG1, SMG5, SMG7, SMIM15, SMS, SMURF1, SNAI2, SNCA, SNRK, SNRPD1, SNRPN, SNU13, SNURF, SNX17, SNX27, SNX3, SNX8, SOCS4, SORT1, SOS1, SOX12, SP1, SPDL1,
SPECC1L, SPG21, SPIDR, SPIN1, SPINT1, SPIRE1, SPON2, SPRING1, SPRY2, SPSB1, SPTAN1, SPTBN1, SPTSSA, SREBF1, SREBF2, SRGAP1, SRPK1, SRPRA, SRRM4, SRSF11, SRXN1, SSR1, ST3GAL2, STAC2, STAG1,
STARD10, STARD7, STAT1, STAT3, STC1, STIM1, STK24, STK38, STK38L, STK4, STRIP1, STRN, STX16, STX2, STX3, STX6, STXBP1, SUCO, SUFU, SULF2, SUN2, SURF4, SUSD6, SVIP, SYK,
SYNE3, SYNJ1, SYNJ2, SYNJ2BP, SYNRG, SYS1, SYT11, TAB2, TADA2A, TAF8, TAGLN, TAGLN2, TAGLN3, TAOK1, TBC1D10B, TBC1D14, TBC1D16, TBC1D5, TBC1D9B, TBKBP1, TBL1XR1, TBPL1, TCF3, TCF4, TCN1,
TCP1, TDG, TEAD2, TECPR2, TEF, TENM1, TENM3, TENT4A, TENT5A, TET2, TEX2, TFRC, TGFBR2, TGM2, THADA, THEM6, THOC2, THRB, THY1, TIAL1, TIGD5, TIMCC, TIMM44, TINAGL1, TK2,
TLE1, TLE4, TLN1, TM9SF3, TMBIM6, TMED1, TMED10, TMEM109, TMEM115, TMEM127, TMEM18, TMEM184B, TMEM203, TMEM248, TMEM250, TMEM254, TMEM256-PLSCR3, TMEM41A, TMEM64, TMSB10, TMX4, TNFRSF21, TNFSF18, TNKS2, TNPO1,
TNPO3, TNRC6B, TNS3, TOB2, TOMM22, TOMM34, TOMM70, TOP3B, TOR1B, TP53I11, TP53INP1, TPD52, TPD52L2, TPP1, TRAK1, TRAM2, TRIAP1, TRIM14, TRIP11, TRIP12, TRPS1, TSC1, TSC22D3, TSHZ1, TSHZ3,
TSLIG3A, TSN, TSPAN14, TSPAN5, TSPAN9, TSPO, TSR1, TSSC4, TTL, TTLL12, TTLL7, TTYH2, TTYH3, TUBB4A, TUFM, TUFT1, TULP3, TULP4, TWF1, TXNDC5, TYW3, UBAC1, UBALD2, UBE2A, UBE2B,
UBE2D3, UBE2G1, UBE2I, UBE2J2, UBE2N, UBE2R2, UBE2Z, UBE3B, UBE3C, UBE4A, UBN1, UBN2, UBR3, UBR4, UBR5, UBXN4, UFC1, UGGT1, UHMK1, UNC119B, UPF1, UPF2, UQCC1, UQCR11, USF2,
USF3, USO1, USP22, USP24, USP28, USP36, USP46, USP47, UTRN, VAMP4, VAMP8, VASH1, VCAN, VCF1, VDAC1, VDAC3, VEGFA, VGLL4, VHL, VMA21, VMP1, VPS13B, VPS25, VPS26B, VPS37C,
VSIG10, VTA1, WAC, WASHC4, WDR20, WDR36, WDR37, WDR4, WDR5, WDR82, WFS1, WIPF1, WNK1, WNT9A, WWC2, WWP1, XIAP, XPC, XPO1, XPO4, YAF2, YIPF3, YIPF4, YIPF5, YWHAB,
YWHAG, YWHAZ, ZBED4, ZBTB10, ZBTB11, ZBTB18, ZBTB34, ZBTB38, ZBTB39, ZBTB43, ZBTB5, ZBTB8A, ZC3H4, ZCCHC14, ZCCHC17, ZCCHC2, ZCCHC24, ZDHHC17, ZDHHC23, ZDHHC9, ZFAND5, ZFHX3, ZFPM2, ZFYVE26, ZHX1,
ZIC5, ZKSCAN1, ZMIZ2, ZMYM2, ZMYND11, ZNF14, ZNF142, ZNF207, ZNF217, ZNF260, ZNF264, ZNF275, ZNF277, ZNF322, ZNF382, ZNF410, ZNF48, ZNF500, ZNF512B, ZNF526, ZNF576, ZNF586, ZNF638, ZNF664, ZNF687,
ZNF689, ZNF703, ZNF707, ZNF711, ZNF740, ZNF747, ZNF770, ZNF776, ZNF791, ZNF827, ZNF85, ZNFX1, ZNRF2, ZNRF3, ZRANB2, ZSCAN25, ZSWIM3, ZSWIM6, ZYX
